Set: PMC10910758__F6
Species: Homo sapiens
Database: Harmonizome dataset PFOCR Pathway Figure Associations 2024
Description: Scheme of FOP pathogenesis and the involvement of NFKB signalling (Pathway Figure Optical Character Recognition, )
Study: PMC10910758
Link: https://pfocr.wikipathways.org/figures/PMC10910758__F6.html
Set type: pathway
Association: protein-pathway associations extracted from figures in published literature
Measurement: association by literature curation

Genes (14):
LPA, SMAD9, ACVR1, TLR4, HMGB1, MTOR, SMAD4, RUNX2, ENPP2, SMAD5, SMAD1, MSC, ID1, SOX9
